# aztreonam

Organism: Homo sapiens
Source: DSigDB
Evidence: approved drug, PubChem bioassay activity

Targets (5):
- CYP2D6 (cytochrome P450 family 2 subfamily D member 6 (gene/pseudogene))
- CYP1A2 (cytochrome P450 family 1 subfamily A member 2)
- CYP2C9 (cytochrome P450 family 2 subfamily C member 9)
- CYP2C19 (cytochrome P450 family 2 subfamily C member 19)
- CYP3A4 (cytochrome P450 family 3 subfamily A member 4)
